RFX5 (regulatory factor X5) (part 3 of 3)
Homo sapiens, TFLink, small- and large-scale evidence

Targets, continued:
PCK1, TMEM126B, C16orf86, PRPF8, TRIM8, POLN, RDH10, HLA-DRB4, KIAA1958, ZNF607, RNF41, UQCRC2, COQ10B, CKS1B, KLHL27, ICAM1, SCHIP1, NLE1, ALKBH5, C1orf105, NNMT, KLHL35, NXN, CHRNA9, JKAMP,
FAM8A1, SAXO6, EXOSC9, RNF19B, YIF1B, CEP295, ALAD, LYNX1, CAPRIN2, CDKN3, B3GAT3, FAM86C1P, TNFRSF14, EPB41L4A, FASTKD3, DR1, LYPD3, OPHN1, IFTAP, DCAF5, TFB1M, CCDC174, BPNT1, MED8, TESK1,
WAPL, ERO1A, TPST1, AP3D1, ADSS1, LIN37, CBLN3, CFAP298-TCP10L, BNIP2, TRNAU1AP, PPP1R10, AASDHPPT, RIPK2, AHI1, DDX39A, TEPSIN, ZNF622, OPA3, TLR6, CLASP2, CREB1, NGLY1, TLCD1, GPR108, TAOK2,
ERGIC2, PREPL, RNF216, ZC3H10, MTHFD1, PNO1, TBL1XR1, PCGF2, ZNF746, CRHR1, SMIM12, SCAMP1, EXOSC6, USP42, VPS54, ZNF517, SMAD6, GALNT11, DDX42, RAPGEF1, AIMP2, BACH2, SOCS1, LAMTOR5, ASPDH,
PPDPF, WIPI1, HMCES, BTK, ZNF333, NEK10, DNAJB9, LOX, FXYD5, ATAD3A, CEP57, TOMM40, SIX5, CHTOP, EMC7, HOXC5, TTC23, KXD1, AASS, CILK1, FAM76B, METTL17, TRIM50, TMEM237, ZXDC,
CBX3, PTPRF, MARCHF7, RAD9B, ASF1B, TXNRD2, ELOVL5, CFAP68, SLC7A7, CNKSR1, PPFIA1, ATP6V0A2, RAP2A, AIRIM, FKBP3, GTF2E1, KCTD20, GMFB, CENPN, PSRC1, TTC21A, WDR46, GCHFR, FAM120A, BLVRB,
ZNF227, TSR3, ZC3H4, PAFAH1B2, NFKB2, SH3BGR, RPL13A, C11orf71, HNRNPA1, TMCO1, BCL10, MSL3, EEA1, CDRT4, TMF1, ART4, EMD, TRIM29, OGDHL, PRMT6, PAX9, CSNK1E, KLF9, COX6B1, LMBRD1,
TMEM178B, SPON2, WDR75, FUCA1, USP25, SND1, KCNH7, NYNRIN, TCEAL7, OSBPL9, RNF44, HEPH, COX19, SETBP1, SIX3, DCAF13, NME5, PIK3C2A, CD74, GTF2F2, EIF3I, FAM156A, HNRNPH2, HDAC5, RANBP3,
ZNF367, CCNE2, TNNC2, CERT1, TOLLIP, TELO2, WNT1, PLAT, ZNF184, RRBP1, KPNA4, NAA80, OGG1, UROD, GREB1, COPB2, CLCN3, EIF5A2, JPT1, HLA-DQA2, AKR1D1, CUX1, RPL27, MRTFA, DMGDH,
SUMO2, DDX27, ARF5, MBP, RNF11, BAG6, DLGAP5, PRPSAP2, SLC2A4RG, HGS, CRACDL, NUFIP1, HIRA, TSEN54, AVL9, MEA1, CHMP5, STARD3NL, ZNF609, H2BC17, EBAG9, SLU7, TRIM26, PGK1, TRAK2,
F10, ACER3, WDR73, TMEM45A, PLAC8, ELF3, GLRX3, GPR156, NPTX1, FMO4, GPR39, RHOBTB2, GNPDA1, RAB19, GCH1, EDC4, LIG3, MMD, LRRIQ1, CCNB2, HIBADH, MIR9-1HG, OSMR, NDUFAF5, FBXO28,
CPT1A, CENPL, DIO2, SBDS, CD109, CIB1, AHRR, MASTL, INTS8, TMEM221, SENP1, CCDC169, ZNHIT6, SLC22A16, FAM133A, CCDC138, INTU, PSMG4, GET3, COTL1, VWA8, NUMA1, FRA10AC1, FBXO33, EIF5A,
LTBP3, ZNF324, TP53INP1, MRPL48, HJURP, ITCH, HLX, SLC35F3, PCM1, JOSD2, NR5A2, UBQLN1, HESX1, DNMBP, RAB6A, LAPTM4B, ZBTB12, CUL4A, SSRP1, SLC25A46, CMSS1, MRPS26, GCA, MAP1LC3B, GINS2,
PARP14, MIGA1, ARL6IP5, GON4L, GPT, ATF3, RAET1G, MSX1, CTU2, HNF4G, ZNF511-PRAP1, SLC12A2, CTDSPL2, DNAAF8, SEC62, OTULIN, ADGRG3, RBM39, SDAD1, SENP2, SUN1, SLC35D3, GYS1, INAFM1, FTCD,
CEP95, POLR2I, GPR21, EHMT1, CENPC, NFKBIZ, TSPAN6, UBXN11, AHCYL1, SHB, SPTY2D1, TBX2, RNASEH2A, SNAI3, HYI, LRRC10B, PPP2R1A, SGK1, ZNF26, SFRP1, SERPINB8, ANKRD13D, SLC10A7, OXR1, RHOG,
PROM2, RPL27A, RBM5, SGO2, THOC1, ALCAM, MTMR4, PRIM2, MRPL51, LGMN, AKAP9, TP53, UBE2Z, HMBOX1, RHOF, MYH14, CCDC184, ABHD6, LEO1, ADGRF2P, TRAPPC6B, MTMR10, RBM6, DLAT, HSPA1B,
MED14, PNMA8C, CCZ1, LRRIQ3, SMC5, POLR2D, MIS18BP1, BRD9, ACAD9, EPCAM, UBE2T, DCTN5, C1GALT1C1, MSGN1, EXD1, TMEM161A, ATP2B1, GNG7, NCOA3, CCDC146, WNK1, RBM4, EMP1, RPLP2, YPEL2,
CIRSR, UVRAG, SLC25A42, MID1IP1, PPFIA3, PSME2, ATXN3, ATP11B, PRKD3, AMDHD2, PRTG, PHYKPL, TAS2R14, SPEN, YWHAQ, AREG, CDH22, IMP3, ZFPM2, PM20D1, PISD, SH3GL3, TNNT1, SURF1, KIF20A,
PSMD2, CPAMD8, TAP1, AGPS, FTO, SMARCAL1, CFAP20, PNPLA8, IST1, ST13, SPACA5, ZNF721, EBF2, PSIP1, PIGO, HSPB6, BUD31, RSPH4A, PRKAB2, DPP8, PAAT, TUT1, ERLIN2, SNAI2, PTH2R,
UCP2, FBXW8, C19orf53, TRAPPC12, GPN3, VAX2, KANK2, PPIL2, HLA-A, WASF2, ADARB1, PYROXD1, KIFC1, UBR1, DNAJC11, ZNF699, PHGDH, DOCK7, MRPL36, KRABD3, TAF5, USP20, CLIC1, FAM50B, ZNF396,
CYP2R1, FADS1, RPS29, ZBTB45, FXN, CPEB2, WASF3, SRRM5, SRRT, EXOC3L1, NDUFAF4, TRAM1L1, FBXL19, ORC2, SELENOF, AHSA1, NT5DC3, MOSPD3, FILIP1, RALGDS, ERMARD, WDR82, CACNA2D1, BOD1, ZNF625-ZNF20,
ALG5, ZMYM5, HEBP1, RHOB, BTBD2, AGO3, SARAF, BTAF1, C20orf203, ZNF585B, RAB33B, DCAF1, ATP9B, RAB3IL1, SERPINB7, BBS10, STX18, RRS1, KMT2D, TENT5C, RMDN3, KHNYN, WDR89, SUN2, BICD1,
ZNF543, ZNF784, TMEM184A, EGLN2, NLRX1, ING2, EFCAB13, TRAM2, TM9SF4, SACK1E, RNF213, SMKR1, CCT4, PGM2L1, THBS4, WDR87, ZNF254, TXLNG, SLC30A5, FAM174B, RPL24, CLPP, LDAH, RUFY1, CCDC88C,
AADAT, MICOS10, SIRT6, NTAN1, AURKA, VXN, PSMB9, MROH8, TDRD12, MED7, TCTA, CCDC85B, PAQR4, SPCS3, LRP10, GTF3C3, H2AX, FBXL8, SNRNP25, CD68, EED, LRRN3, XPO1, PFDN2, SMTN,
MAPT, AGO1, CCSER2, MEAK7, EHBP1, TRAJ1, ZNF628, PLCG1, GDAP2, TRIM33, NUP153, FRS2, RECQL5, ERH, NOTCH1, HAUS3, ZNF488, BTBD1, POU4F1, CNOT3, VPS13B, PLK3, PPIB, DNAH6, FAM217B,
POFUT3, BCL11A, TANGO2, FAM43A, CDC37, NDE1, SH3GL1, LRRC23, PARD3, ZNF548, TMX2, ZKSCAN8, LAMC2, M6PR, NEDD8-MDP1, ZNF775, ZNF785, TMTC4, ZNF526, NR6A1, NUP210L, JUP, GNA12, ZNFX1, KLHL11,
RHEBL1, EXTL2, DFFA, TRPT1, SEZ6L2, RAD18, NMRK1, FHIP2A, SIX2, BRAF, AFF1, MRPL17, PLRG1, RNMT, MYO19, SDF2, USP2, ACTR3, PLPP5, NSA2, CLDN6, TIMM13, HOXC10, PATZ1, CBFB,
E2F1, ABCB9, CTU1, NAA20, TMEM14A, ADAT1, UBE2D3, ZNF213, HMGB1, LYN, TBCEL, ADAR, ZDHHC3, DHX15, KRABD1, PHOSPHO2, RPL6, FOXM1, LRIG2, EFTUD2, ACTB, PSMD9, CLOCK, C1QBP, IVNS1ABP,
ZNF695, CDKL3, GALE, BIRC2, SPATA17, GLIS2, PSMD1, EMC8, FAM161B, PXDC1, SETD3, ZNF382, ZFAND6, RDH5, DNAI3, COQ5, COG8, DUS3L, SPATA2L, RRM2B, POMGNT2, IL32, EXOC2, ZKSCAN3, ZNF823,
ZNRF2, CHPF2, BIVM, SGMS1, SNRPD1, CLCC1, NSUN6, BACE1, TRIB3, PAFAH1B1, C8orf76, GMPPA, SIDT2, RHBDD3, EIF1AX, UTP20, FGF21, ICE1, APAF1, PREP, PARP2, METTL22, SMARCA5, MRPL54, SNIP1,
HEXD, KYAT3, TPM3, LZTS3, ZBTB48, EDEM3, HRAS, UTS2B, LTBP4, MAP3K13, SAPCD2, SLC17A7, MAP3K20, S100A6, C9, MED24, ZNF384, SNX10, AKAP17A, HNRNPM, DLG4, DHDH, EPHA2, TMOD3, C12orf56,
PLCB2, PDCD5, SRRM1, COG7, RXFP1, UBC, PHF13, C5AR1, TRIT1, DAPK3, ZNF563, ACADSB, CDC40, ACOT8, BDH2, POLR1G, TMEM8B, DCAF15, MRPS30, PPP1R3F, CREBL2, PARP1, PNP, AMPD3, YBX1,
SH3BP1, WDR6, TMEM208, WTAP, EID2B, EIF3H, GLTP, ENPP3, PDZD11, ERAP1, FBXO34, SLAIN2, RPS5, MTMR12, SMNDC1, REV1, MCF2L, ZNF860, PSMD8, EFL1, USF1, SWT1, MGAT2, GBA2, PTGR1,
YTHDF3, TLCD4-RWDD3, DNAAF4, SDR39U1, MIPEP, CCT6A, ADM, REG4, ZFYVE19, GLCCI1, METTL14, RALGAPA2, SETD1B, H2AC12, SOAT1, OR51F2, TARS1, PMM1, IARS1, MANF, STXBP5L, RBMXL1, PDE10A, MRPL40, EVL,
RPL36A-HNRNPH2, UBA6, DYRK1B, ZFTRAF1, PRKAB1, UBE2G1, MZT2A, HMGCR, PDXP, TAF4, SNRPC, RNF34, PIGY, HP1BP3, CCDC30, THYN1, STMP1, RBBP7, POU2F3, FBXL4, NFU1, SYNGAP1, BBS7, SLC46A3, TMEM120A,
METTL23, LDB1, WDR13, CCDC12, ANKRD13B, DYNC2I2, WDR45B, PTPRCAP, YOD1, CIAO1, EOLA2, BRWD3, AP1M2, PLD2, UTP14A, ADCY7, ADAMTS17, ZBED3, FBXO31, ZCCHC2, DNAAF5, ARID4A, SECISBP2, SF3B3, SMIM13,
RNFT2, VPS28, RFX3, RPP25L, TRAPPC8, ZNF439, AAMP, G3BP2, ZHX1, DLST, APOBEC3B, SLC41A1, PEX7, PKD1L2, ELOVL3, ELAVL2, RPL36A, INTS10, UFSP2, PRSS27, ZCCHC12, SPAG4, SMPD2, RPL37, ETV4,
HSPBAP1, SSH3, ARPC1A, PER2, MOK, HSPBP1, GNL1, LRWD1, CENPT, BKGD, C2CD2, FITM2, PHOSPHO1, TM9SF3, ORC1, CELSR3, MYO7A, CRIM1, WDR3, ATP13A1, FAABTP, DHFR, MBOAT7, WDR62, SLC75A1,
ZNF142, GALNT2, ALG11, HOXA5, SPSB3, RAD54B, FAAH2, BMP2K, IWS1, GSPT1, SEPTIN2, MTFR1, ARPC5L, SYNRG, ATP6AP1, PUSL1, CCNP, RASGRF1, SLC16A10, UBL7, SLC25A32, CFAP184, TBC1D4, ODR4, FNDC3B,
CHD1L, PLCXD1, PAK5, METTL27, ANXA4, RARS2, LAS1L, MEPCE, AP3B2, DDIT3, USP3, RNF151, ECE1, CELF3, GORAB, ENO1, MYO1E, ITFG2, SOX2, SNTB2, TCEA1, COX6A1, CHSY1, LCMT1, SELENOM,
MPHOSPH8, EPGN, DHX16, STC2, PRR3, PTCD2, SLCO3A1, SRRD, ATP6V1B2, MAZ, PIK3R4, RPAP1, PTGES3L, CBFA2T2, REXO2, OTUD7B, PABPC1, CLIC4, SLC2A14, ZNF561, S100A11, PXN, MDH1, STK3, TMEM108,
MLC1, MID1, STARD9, MAST2, RAD9A, NRGN, BAG4, RBFA, KMT2E, TXNRD1, PRRG2, GMCL1, BNIP1, NINL, EIF1B, OBSL1, KLF6, CCDC71L, MRPL49, RECQL, LIN52, DNASE2, TDP1, RFT1, CASC3,
DRC4, SLC16A5, DRAP1, UBA2, HIC1, PTPN18, IKZF5, YAE1, MAN1A1, RPS3A, CDK6, BCAR1, RPL15, LARP1B, TUBA4A, HSP90AB1, NDUFB2, RABL6, SRSF4, KPNA3, CTSB, KDELR1, PRELID3A, IL17RB, INPPL1,
CDC14B, SYNM, GPR180, STK10, MORF4L2, MEIS1, HMGN5, YTHDC2, SEC11A, EHD2, UROS, ESYT2, BTN3A2, DGCR8, SOS1, DNMT3A, DHX35, VWA1, NAV2, FSIP1, BRK1, RGS16, UBR4, ACAD8, CDIPT,
CMIP, TOPBP1, RPN1, IGHMBP2, KSR2, PSMC3, SSU72, WFDC3, HLA-DRB1, CFD, TIGD2, NABP2, TBC1D8, GUCY1B1, ARFIP2, USP27X, MOSMO, TOMM70, DEDD, VAT1, NFIC, CDK1, EPOR, NIPA2, INTS7,
FKBP7, NAT10, ULBP1, SETX, ADGRF4, PNRC2, SLC44A1, TBCC, PEX1, SAP30BP, TMEM68, PSMB8, FAM204A, RAB25, LMAN1, MBNL2, CEP78, CEP70, CSNK1G2, CHCHD7, FHIP1B, JMJD1C, CHMP1A, STIMATE-MUSTN1, UBXN4,
GNE, LRRC1, RPRD2, PPIG, PIGL, BRINP2, MRPL16, ATAD2B, NDST2, CDK4, BTN2A1, TAF1B, RUSC2, SCRIB, SMG7, GMNC, HDAC11, CTCF, HYCC2, LSS, GSR, NGDN, VPS11, DDX28, C1orf74,
GAL3ST2, LIPT1, GOT2, ARTN, EPB41L5, NRL, SLC20A1, HOXC13, NUP98, ZNF121, CDC20B, AKR1C3, TMCC2, PIK3IP1, OLR1, ARL8B, POLI, AK2, HSD17B10, CD248, FAM193A, CD46, HYOU1, SLC4A5, PLEKHO2,
ARL4A, ESAM, PRDM5, ABCA7, TIAL1, ARHGEF7, HBP1, SNAP29, FBXW5, SLC9A4, SFN, MDH1B, NDUFB9, DLX1, TRIM62, ANAPC10, RAVER1, CIPC, SPRED3, CCNT1, CLASP1, ZNF787, UTP23, TMEM43, COPS8,
TXN, DYNC2I1, CCDC87, TMEM243, SPTLC2, FNDC8, FANCI, USP22, PCDHB14, PLA2G15, PANO1, GLOD4, ADARB2, VARS2, GLS, GOLGB1, ZSCAN25, PWWP3A, ICE2, MB21D2, CEP41, PEF1, ZNF385A, ANO8, ELAC2,
TTC19, PSTK, SGTB, TMEM41A, HDAC8, HSPH1, IDH2, PYURF, CACFD1, PPARD, RBKS, TIGD1, GFM1, POLR2C, CDC5L, PIGA, POFUT1, PCDHA8, MORC4, ATL1, USP15, ASB4, SMCR8, GRN, SDHB,
IL1R1, PQBP1, GNA11, GDF11, SUPT3H, CCDC43, USE1, FSD1L, SAMD4B, PTCH1, HSPA5, ABCC2, TMEM80, ZNF653, TRPM7, SSX2IP, ABRAXAS2, TLX3, TBC1D23, RBMS2, SLX9, KCTD15, NOX5, YTHDC1, TBL1X,
ATXN2, TSEN15, PPHLN1, ZHX1-C8orf76, ARL14EP, TRAP1, COL9A3, FASTKD2, C11orf98, TMEM242, PLXDC1, MFN2, SOCS7, B4GAT1, RPS6KB1, PRDM4, ATP5MC2, IL10RB, HDAC4, BLOC1S2, TGIF2, BUB1B, HPS4, FOLR3, TAX1BP1,
BMAL2, TWIST1, TMUB2, INSL6, ADISSP, ISOC1, KANSL3, PLEKHA7, ETFRF1, DCLRE1B, MANBAL, PLEKHF2, ISG15, BRPF3, APC, KLC1, COX5A, NKD1, GIN1, UBAP2, NPTN, SORD, TMC8, SLC45A4, PDE4D,
PAXX, CHPF, ARPC4-TTLL3, PTRH1, SLC25A20, CD276, PCIF1, CARM1, YBX3, E2F7, CASP8, LETMD1, VPS29, CUTC, UCHL5, APBB3, NDUFA9, OST4, MEF2D, ZSCAN29, BET1L, CEP170B, DHX33, UBAC1, TCF25,
TTC33, SCAI, UBL3, TTPAL, AKAP7, AKR1E2, MYO1D, NT5E, STRIP1, H1-10, STEEP1, SLC2A1, TVP23B, SLC9A1, GTF2B, BRIX1, RUFY2, CFAP45, CSNK2B, FOXO3, PLEKHM3, CENPO, UNC93B1, SULT1C4, NRAS,
METTL3, ZNF354B, WDFY2, PFKFB2, PTBP3, C11orf68, AIFM3, PUS10, MYCBP2, SCAMP5, MRPL46, MYBL1, TBL3, APRT, IFT57, ACOX2, GLB1, SPAAR, C1GALT1, ADIPOR1, ERBIN, SINHCAF, ZNF185, POLG, AIFM1,
DUSP4, LIPH, ZNF250, DOHH, ZC3H7B, SLX4IP, DESI1, GPKOW, ASB16, ZNF726, NUCB1, HS6ST1, LURAP1L, ABHD17B, RPS15A, SLC4A1AP, PDGFC, CCP110, IGLV9-49, SRP19, ZNF66, ARF1, EME2, INSIG1, NPFF,
OPA1, FERMT3, TRMT1L, BIVM-ERCC5, NDUFAF7, NUP43, RFX7, LDAF1, ATP5F1E, PSORS1C1, TMEM101, KAT6B, HECA, LRRC63, APEH, GPR19, FN1, PMF1, ANTXRL, RELT, BTBD6, SKA1, ADAT3, LAMB3, MPHOSPH6,
MTA2, ZNF830, ATOSA, SYNGR4, NAGA, USP13, BANP, SH2D4A, AP2A1, ZCWPW2, ZNF143, ANKHD1-EIF4EBP3, SLC35F2, RPLP0, PPP1R8, MYB, CC2D1B, STIM1, MYO5A, SLC25A16, ADORA2A, TCAIM, DNASE1L3, BBS12, GNAS,
SLC38A2, STAT3, TTF2, NUAK2, ZMAT1, SERBP1, KANSL2, BAG5, NELFB, ZNF616, MRO, RABGEF1, MAP4, NXT1, LMNA, TWF1, RGS9, LRRC58, COMMD7, FYCO1, EXT2, CFAP206, KMT5B, SMCHD1, UPF2,
ACYP1, STAM2, PPP4C, PRR14L, TNFRSF21, RINT1, CDC42BPA, VDAC1, MRPS22, MAD2L1BP, CALR, VMO1, LRRTM4, TLNRD1, P2RX5, NUDT9, AAMDC, MSI1, PHF10, ARPC1B, ZSCAN23, HIGD2B, LDB3, FAM9B, EIF4G3,
EEF1E1, ENOSF1, POC1A, ATP5MC3, HIKESHI, ZNF730, THOC6, EBF3, CDH10, ZNF79, MAPDA, RADIL, TFAP2A, SP7, PMVK, BLM, HIVEP1, TM9SF2, FBH1, NFYC, GTF2F1, RBL1, LNX2, OMA1, CALR3,
ING1, ACAD11, UBE2Q1, ZNF783, ATXN10, PPP1R3G, LCN10, IGF1R, APOC1, MIR1915HG, VARS1, NOPCHAP1, NOL11, PHYHIP, PDSS1, NEK9, SLC22A4, NCBP2L, HIBCH, SQLE, ZNF180, P3H1, TNRC6C, RNF145, ZNF449,
CENPF, ABCA5, OSBPL7, EDEM1, SPOUT1, AKAP8L, SLC26A6, TGM2, USP19, HOMER1, SUMO1, SLC25A10, MYSM1, DNAAF6, RHOD, USO1, FKTN, RMI1, PEDS1-UBE2V1, XPO6, HAL, DELE1, IL6ST, ANLN, ABRACL,
SASS6, APBB2, USPL1, ZNF780A, AGFG2, DNAJC25, PET117, MORN5, CDK2, SIK3, BMP6, ZNF747, RNF38, RBM3, PPP1R21, ZNF280D, LRP6, C11orf65, PRPF31, EDN2, TUBB3, RHPN1, TRPC4AP, NAGPA, TRAF4,
ERN2, PTGS2, OGFOD1, ST3GAL4, PPP2R5C, ETS2, NUDCD2, NDUFAF2, TMEM254, EDC3, WDR91, EFNA3, RAB39B, CCDC9B, DPM1, TFCP2, GCLM, FAM117A, EIF5B, ARL2BP, IREB2, CDNF, TSLIG3C, TMEM41B, ZNF416,
AGBL3, ALG3, KALRN, CNNM2, NCOA7, RPS28, H2AZ2, NUBPL, HDIP1, LCA5, PTPN1, RNF138, NOS3, PRRG1, MSH5, R3HCC1L, LHX2, UTP15, NOL9, RCC2, ZNF592, POLD4, MKNK2, OVCA2, OTULINL,
PTPRK, DYRK3, SSH2, HDAC6, ERI2, FBXO11, PHC3, CDH3, CSNK1G1, SH3D19, SMG6, H3C15, TRIP6, RPS20, GRPR, GRM8, HNRNPA3, KAT8, SSR3, WDTC1, H2AC11, SNAPC3, TSPAN33, CEP85, MRPS35,
HACD2, BBLN, PRPF18, TM2D1, MPHOSPH9, LMTK1, SCO1, BLOC1S5-TXNDC5, TRIB1, SLC27A4, TMEM37, SLC6A6, TRIM38, TNPO1, SRSF3, RPL41, CES3, HSF2, ZNF18, MRPS14, CTTNBP2NL, MAN2C1, PPP1CA, DCAKD, LARP1,
TM7SF3, INO80C, BCL2L14, FZD4, RGMB, ADAMTS1, IQANK1, ECD, TSLIG1, CAPN10, HHAT, SPRYD3, WBP1, RSPH1, LRCH4, BIRC6, CAMK2N1, ARNT2, CCZ1B, FOXRED1, SLC35H1, PROSER1, H2AC4, TFEB, IQUB,
DTX3, HSPA6, SLC25A39, ABHD14B, SNAPIN, RDH13, TMEM190, ITGB4, USP38, BAK1, TOX4, URB2, TTLL1, PCBP2, FAM53B, NET1, SARNP, CXADR, TIMM9, PHF8, KIF11, PYCR2, IL3RA, USH1G, BAHD1,
SPIN4, PANX1, GPR176, GABARAPL1, RPAP3, PRND, LRRC8E, S100A14, TOMM7, NT5DC1, MPHOSPH10, DTD1, NHSL1, PDCD2, CAPN8, IFI16, TMEM135, FYTTD1, IKZF3, FBXL14, GTF2A2, CAAP1, TTC14, PTPN14, DDX51,
GEMIN2, LSG1, CEP76, EIF2S1, HERC5, STX4, RPUSD2, KRT18, AP3S2, RDH14, FBXL20, ITGB3BP, SCAF1, BMPER, F12, SCAP, VAV3, PHF20, MFGE8, PRKRIP1, TMEM116, ZBTB4, SLC23A1, TTLL5, FAM162A,
TAF1, SLC25A21, TAT, DSP, ZC3H6, HARS2, CDC6, TYW1, MLF2, KCP, ZBTB21, EZR, RAD51B, DOLK, UBE2C, RIF1, AIDA, NDOR1, TVP23C, ZNF57, BCO2, HNRNPA2B1, LRRC37B, ZNF230, RBM42,
OR2I1, HACL2, TMEM179B, FYRD1, PALM3, FAM114A2, NPLOC4, DMC1, SLC16A1, LRP11, MARS1, PCSK4, ISL1, LCN8, RAB30, NDUFAF8, MIDN, PTRH2, HLA-C, PPP6R3, SPPL3, CEP131, SLC35E3, UBE2B, RETSAT,
CITED4, HNRNPA0, PHF5A, ASCL2, TMEM187, F11R, OSTF1, EPN3, SPATA20, DNAJC17, CRAMP1, PRPF19, ZNF17, MRPS17, WDR83OS, PTTG1IP, NOL12, KLHL25, PEX10, ZNF263, GGCT, NCOA1, RCOR3, ZNF714, STK17A,
DNAJA2, MON1A, IMPDH1, MZT2B, PRICKLE3, RAB27A, IRF1, TM4SF4, ZNF639, LMNB2, ZBED4, CCDC93, RANBP2, STK17B, BCL7B, NSL1, COA6, LNPEP, UBE2V1, REXO5, USP16, UNG, FRG1, HS3ST3B1, TUFM,
TOGARAM1, EIF1AD, PUS7, UPF1, YWHAH, RPIA, C12orf60, THAP2, ATIC, VIRMA, NPAS1, GRB7, C18orf32, MTA3, GPLD1, DAGLB, FTCDNL1, VAPA, UBA5, RAG1, SH3YL1, MYBPC2, PABPC4, ZFP91, KCTD16,
PUS7L, EEF2, PIP5KL1, ARRDC4, CNPPD1, SLC9B2, CES2, WBP4, KLRK1, SLC16A3, PM20D2, RND1, LMAN1L, SYCE3, SCYL2, PRUNE2, PDZD7, SDF4, ZGRF1, ZNF713, PRPF40B, KRAS, PI4KB, TMED7, GPNMB,
ROR1, TCTN2, SMARCC2, ACTN3, AFG3L2, COLGALT1, PRAF2, MARK4, PLA2G4C, KBTBD8, SLC35C1, INTS14, CRYBG1, FOXA1, PFAS, SLC35D4, TDRKH, MRPS15, ARID2, ETFDH, ZNF44, MSL1, DHCR24, ELMOD2, AARSD1,
PDCD10, CCL27, GRIK5, FEM1A, PSMA3, CRIP1, SUCO, BRSK2, UBA1, SLC33A2, ATR, CAPG, SENP7, GABARAPL2, LSM10, CHCHD3, VCPKMT, BCAS2, GMNN, ACOX1, CCDC28A, VPS13C, YJU2B, RGS10, ID3,
BRCA1, VPS37A, YKT6, DHX30, PABIR1, SSBP2, EME1, GFI1B, AKIRIN2, EXPH5, ZNF283, CANT1, SLITRK6, RBM33, WDR27, COMMD10, ARPC5, MPC2, TRIM21, STOML1, SIN3A, COMTD1, SLC35A4, PICK1, EMSY,
RRP12, BAMBI, DNAJC13, IGLV5-37, NOP10, GDF1, RABEPK, NABP1, SLPI, HSPG2, ANKRD27, ARL5A, ZNF429, CEP20, GBA1, PTPN4, B4GALNT4, TOMM20, HIPK1, PPP3R1, PIERCE2, TMSB4X, GLUL, RIMKLA, ZSCAN9,
ETFA, ERGIC1, BRD3, NKPD1, PHKB, ZSCAN5A, MYEOV, SCLT1, MCTP1, NANS, SPAST, KCNJ6, KTI12, RPL35A, TPRA1, SKP1, ITM2C, AAK1, MAD2L2, ZNF486, ARL13B, JSRP1, CATSPERD, TTL, SRI,
ZCCHC24, NECTIN2, KDSR, TULP2, TPP2, SPTAN1, RBM14, POU6F1, OPN5, JAKMIP3, CDS2, MAGEF1, ALG1, FBXO24, GRWD1, MGAT5, ABTB1, ACOT7, CACNB1, DBT, ERCC3, PLEKHG4, BIN3, ESR2, DDOST,
ARHGAP40, IRS1, POLA1, RRAGA, ASXL1, PACSIN2, IRAK4, ZNF219, POMT1, NECAP2, BORA, TTC38, RRP15, NDUFV1, MDFIC, DORIP1, CYLD, RPUSD4, ARL2, SOX13, ASB8, RAB5B, DMAC2L, DCUN1D5, EYA3,
SHOC2, DACT3, RAB7A, SNX9, FOXQ1, PPIC, ZC4H2, RFESD, COA3, TRIM14, XYLT2, TTF1, TTC16, SCUBE2, FBXO4, GRM3, FA2H, USHBP1, MCL1, GMEB2, ZNF608, LSM11, NKTR, XYLB, ZNF556,
ALG12, PLCB4, UPK3B, SRSF5, TOMM34, TST, CEP170, SLC38A6, ZGPAT, GIPC1, ICAM5, ZFAT, CMPK1, CHCHD4, CNBD2, TTC9C, QSOX2, ATXN1L, TYW5, INTS2, CDC73, CRYBG2, PABPN1, RANBP6, ZBTB14,
MMS19, ZNF460, HAGH, FBF1, CCN1, UNC79, PSMD6, XPO5, IFT140, XKR9, PTBP1, SLC6A9, MARCKS, ATXN2L, ZBTB20, MARK3, ZNF324B, DIRAS2, HIF1AN, USP39, PPIF, C22orf46P, NIT1, ZC3H12A, FRY,
PIM1, CXorf38, CINP, RSL24D1, GOLT1B, ZNF100, TAF12, GHR, RASSF7, OLFML3, SPOPL, GCNT3, KIF26A, MIOS, UBLCP1, LRIG1, BLOC1S3, BDP1, PINX1, SLC2A3, ATP6V1D, SPG21, RCAN1, OXA1L, MATR3,
SH2D7, MCOLN1, ZNF569, RPL28, UGP2, SYF2, NDUFC2-KCTD14, KPNB1, FIG4, MAF, NKIRAS1, NIPAL1, GABRE, OSGEPL1, FZD2, KANTR, MAP3K12, PPIE, LTA4H, FOXK2, DUT, SNRPB, DYNC2H1, VTA1, PRRG4,
CENPA, EXOC5, SIT1, SHPK, GHITM, UGT1A6, KLF16, ZNF433, ZNF514, AQP6, CPEB3, MCM4, THOP1, WDFY1, CUEDC2, ARID3B, TOMM20L, MAP2K5, PASK, ASCC3, MICAL3, CSKMT, PLEKHA8, MTPAP, AOPEP,
CRYZL1, NDUFAB1, ATF7IP, SIAH2, EZH1, COL20A1, TMEM38B, BAIAP3, EXD2, CDC45, H3C1, IER2, CAPN15, MRPL9, RANBP10, SCAF11, PRDM10, NT5DC2, NDUFV2, VCL, TTC6, PHPT1, TLN1, PEX39, ENGASE,
NXF1, ELAPOR1, LRRC57, EHMT2, H3-3A, NGRN, RPS2, RORC, GANAB, RIMKLB, IQGAP1, MINK1, PNPT1, GVQW3, TUBD1, GPBP1, SLC35F5, GGCX, RDX, LRP2BP, NUTM1, IFIT1, UBTD1, ZNF496, AP4E1,
SUGT1, CARD19, RNF13, EIF2S2, ELK1, AKAP3, RBIS, AGR2, DKKL1, ZNF738, MAIP1, UBE2J1, ANKRD46, CHCHD6, MAPKAP1, STK33, PLEKHB2, CNTFR, SMPD3, POLR2G, UNC80, COPG1, LRRC56, PLS1, MEX3A,
EPB41, SERF2, ACER2, AP4B1, ANKS3, CASZ1, MBLAC2, TACO1, C7orf57, STX16, CDC16, ARFGEF2, CCDC62, RPA3, PEX11G, MYC, MCRIP2, ADTRP, HFM1, NKX3-1, CLNS1A, MRPL11, SMCO4, THAP6, LTB4R,
NISCH, RFX1, ZNF174, TBC1D19, RPS8, MYO6, PLIN3, PIDD1, BNIP3L, LDHA, CCNB1IP1, LTAP1, HBS1L, FYN, PAN2, CEP89, PGBD4, EYA4, DHX9, ZC3H15, MPC1, MAG, HLA-DPB1, HECTD4, NRP1,
SYT6, TMEM67, LAMTOR4, H2BC4, ZNF43, FOXC1, HMGN4, NUP214, HECTD1, ARHGEF10, DHODH, WIPF2, RSRC1, GOLGA4, HID1, TLN2, HEBP2, PRR13, CDHR3, HSD17B12, AGO2, GRK2, UBE2W, ZNF493, CLK3,
MTRNR2L3, MRPL32, SREK1IP1, SLC38A3, MPZL3, ZNF322, C10orf67, FAF2, LCN2, TOR1B, ANKS6, IFT27, CENPK, GEMIN7, CASKIN2, CUL2, GBF1, NFAT5, TCEANC, STIP1, TMEM106C, GCFC2, FBXW9, RAB28, HLF,
AMBP, DUSP10, DLD, CARHSP1, NINJ1, POLE3, CPS1, RRP1, USP43, SDHAF1, MPZL2, METTL25B, RGS5, LIPA, RCOR2, KIF13A, AGA, ZNF598, SH3RF2, PIGBOS1, TRAJ2, MRPL19, MARCHF10, RAB3D, KANSL1L,
RFK, ATG12, VPS36, DUSP11, FBXO6, ANAPC15, FAM20C, ZNF675, THAP4, IZUMO4, PDS5B, TKFC, ADGRE3, FAM168B, MBD6, PPM1D, RNF141, ATP5ME, FAM229B, ECSIT, GALK2, RND3, ZNF10, ULK3, LYPLA1,
NAA50, KHDRBS3, CGGBP1, ZFPM1, ESPN, TMEM109, C12orf76, DTWD2, RELB, ARID1B, MFAP3, CENPM, CDC37L1, RALY, PPIH, PCDHGC4, PACRGL, PBX1, CEP112, SDC2, SOCS5, CCDC88A, TACC3, CEP135, MYO9A,
UMPS, NES, SYNPO, MEF2A, FBXW11, CUZD1, HOOK3, ISCA2, BOD1L1, VRK1, NSUN3, SLC7A6OS, THSD8, PDK1, CDH24, TPCN2, MRGPRX4, CCND2, SCML1, CACUL1, MYO1B, ALDH3B1, ITGB8, PUM1, APH1B,
MAX, PSMG1, ZFAND3, ELOC, CANX, SPIRE2, SIRT2, THEM6, EIPR1, DAW1, ZNF512, SLC25A25, BCCIP, RBM43, HS2ST1, GZMK, SPOCD1, AMBRA1, PXK, EML5, WDR35, ZNF768, EIF3F, LIG4, DNAH2,
TGDS, C2orf92, RPS19BP1, CIAO2A, CFAP119, OCIAD1, GNL3, SMIM10L2B, CDH15, DHX40, DEAF1, PBK, DUSP5, BAZ1B, ENY2, SMYD5, SLC12A9, ATP2C2, SNX5, DSE, ZMAT4, HLA-DRB3, PRDX2, ESCO2, VAV2,
OTUD5, RBM7, OR4E2, PLOD2, SPATA33, TMTC1, TMEM184C, NCAM1, FAM89B, REEP6, UBALD1, RNF208, NAP1L5, ADK, VPS25, EML1, DCST2, B3GNT2, TJAP1, ATP23, PSMD14, AGFG1, CBY1, WWP1, ZNF75A,
RNF215, ZNF500, CYB561A3, TMEM245, EPB41L2, TRMT61A, AIP, DOCK8, PKM, SAR1B, FSAF1, KCTD7, CSTPP1, DTD2, PDP1, FKBP10, SGPP1, THBS1, TRPS1, ZFR, IL1RAP, SNAI1, CABP1, WDR1, PEX11A,
SLC35B4, CDADC1, LIN54, SLC7A6, BTD, CCDC159, ZNF766, ALS2, MRPL39, HYAL3, STMN1, GAPDHS, PTP4A1, RNF103, HINT2, EGR1, FAM20B, PCBD2, RERE, TBCE, CETN3, U2SURP, QRSL1, EIF1AY, TESMIN,
CHMP1B, SMAD5, FAM149B1, BBOF1, SLC33A1, TTC32, BIRC7, E4F1, AGPAT5, DAND5, ASDURF, ATP13A4, PCCB, CALCOCO2, PDIA5, ASIC1, IRF2BP1, DHTKD1, LRRC73, PSMD5, LOC730098, PAFAH1B3, YAP1, COX8A, NRARP,
ABCA4, ARHGAP29, FOXJ3, MTUS1, FOSB, C9orf43, GALNT12, EFNB2, HMMR, ARVCF, ZDHHC4, IL13RA2, NLK, ACVR1, ZBTB35, HS3ST3A1, CPA4, OLFM1, RFXANK, TAGLN2, MCAM, PLD3, DLG1, UBB, DSN1,
UBXN1, RTN4RL2, KDELR2, SNTA1, HOXC9, GNL3L, DENND1A, MAP4K1, ZNF177, ZNF423, WSB2, FADS2, TIPE1, EBPL, BCL2L12, NFYA, CYBC1, UBE3D, DEMA1, CAPN7, SMIM5, TEX12, ERCC2, GAB2, HSPA4,
NOSIP, METAP1, C9orf40, TMEM60, SET, YRDC, EAF2, ABCA3, TGIF1, MAPK1IP1L, CFL1, DZANK1, PTPN13, DNHD1, SHCBP1, ETV2, C8orf58, ADRM1, OSBP, EXOSC4, AEN, ATG13, SDK1, SNRPE, TOB2,
ZSWIM8, SMC2, PHKA2, ESYT1, TTC21B, NCBP2, ABCB1, PDE6D, MAP1A, GPHRB, CCDC192, CCT6B, DNMT1, EMP2, RTN3, MIA-RAB4B, CEP63, CCDC51, KLHL18, ELP6, SERINC1, ERCC6L, CHAF1A, DNMT3B, RBM15B,
HLA-DRA, APOLD1, MARCHF3, PRELID3B, RABEP2, KIF3C, STON2, FANCA, URGCP, USP49, ITGA7, SNRPA1, PDCD4, IQSEC1, PIK3CB, FRAS1, CPLANE1, CLHC1, GALNS, RHBDF1, CLPTM1L, LOXHD1, MRC2, ERGIC3, TIMM44,
NKRF, GALR2, TMEM203, S100A16, ZNF700, FTSJ1, SPRYD4, TBC1D15, PTP4A2, CNDP2, PLPP1, TCFL5, KIF14, SLC35D1, TXNDC5, PHRF1, TRMT10A, PIK3AP1, RECQL4, YTHDF2, BZW2, MERTK, ORM1, MCM3, ZNF169,
GPX4, NDUFA5, TSPAN3, ANKRD40, DOCK4, DXO, KIF4A, RFC2, PAICS, EOGT, STAT5A, S100A2, FKBP1A, ZNF821, GPHN, STAG3, NOC3L, FOSL2, ILK, SMG5, MAPK7, TRA2A, EFCAB5, TRPV3, ELP1,
MARCHF4, SRSF11, VPS37C, ATG4A, ZNF487, CS, PPIA, MNMIP1, MYPOP, KCTD6, BTBD3, SOX6, SHC1, CFAP57, PTDSS2, GPR35, MVB12B, CEBPZ, FAT1, WDR36, MACIR, NAT14, METTL2B, CLBA1, ZNF222,
KIAA0319, SLC38A1, MCUB, WASHC3, PARS2, ZSCAN21, BRINP1, PSAT1, RPS17, PAAF1, TMEM256, H2BC9, ZNF554, MDH2, B9D2, TRIML2, ZNF442, TADA3, VBP1, ERLN, RPL22, CCAR1, ELL3, TOGARAM2, MT1X,
TSLIG3B, SLC30A9, ZNF268, CTNNA1, KIF5B, CNTROB, MTX1, CFLAR, CASK, CEP162, EDN1, MRPL3, LPIN3, TOM1L2, SHC3, DNAJC27, ZSCAN12, HAAO, CHMP4B, ONECUT2, RALBP1, EIF3G, CHKB, TXNDC17, SFT2D1,
LYPD6, MARVELD3, ABR, TNPO2, MAST1, PXMP4, SRRM3, EXO1, MRPL18, FOXP2, RPTOR, GTF2A1, ALG10B, CFAP52, MTRF1, MEGF8, SCFD1, RAB17, IGKV2D-40, ZNF410, ST3GAL2, SHF, ZNF224, PPIL4, GPR87,
HIP1R, PPP6C, DERPC, COPS7A, CLTC, STYK1, ATP8A1, CCDC14, USP36, SQSTM1, TGS1, MYLIP, ZBTB32, ZNF680, C18orf21, TCF19, SLC25A44, AREL1, ARIH2, KMT2B, RCC1L, GLYR1, GDE1, NSG2, MCMDC2,
DNAJC14, MRPL30, ZNF383, DBF4, PIGG, DPY30, POLR1E, PPARG, TMC4, RPL13, PRMT2, CHD1, KCNK1, HOOK2, MAFA, PRKCZ, TIMM10B, TSPAN31, LYSET, MED11, PEX3, XRCC1, H2BC21, DCP2, RNH1,
CSTF2T, LRFN2, MBD4, AP2B1, UCK1, SULT1A1, CD59, SNX19, ZNF365, CITED2, ARPC3, H2AC20, VSIG10, THNSL1, RYR2, PLGRKT, COPS9, PGCKA1, PHLDB2, TADA2B, PSCA, PIP4P1, KIF27, GLT8D1, SH2B1,
PRKAR2A, TMED1, SLC26A1, POLR1D, NDUFV3, RGS6, TUBGCP6, SHBG, AMFR, PCYT1B, SRSF1, PSMB1, ATXN7L3, TMEM229B, TMEM33, ABHD10, PSME1, LARP4B, GNPTG, WNT9B
